# serine/threonine protein kinase complex

Organism: Drosophila melanogaster
Source: Gene Ontology annotations
Aspect: cellular component
Evidence codes: IPI physical interaction; NAS non-traceable author statement

A protein complex which is capable of protein serine/threonine kinase activity.

Genes annotated directly (5):
- Lkb1 (Lkb1 kinase): part of, NAS PMID:36899949
- Mo25 (Mo25): part of, NAS PMID:36899949
- plu (plutonium): part of, IPI with png PMID:11044392
- png (pan gu): part of, IPI with plu PMID:11044392
- Stlk (Ste20-like kinase): part of, NAS PMID:36899949

Further genes annotated to more specific terms (79):
aPKC, Atg1, Atg101, Atg13, Atg17, babo, baz, Cdc7, Cdk1, Cdk12, Cdk2, Cdk4, Cdk5, Cdk5alpha, Cdk7, Cdk8, Cdk9, CG12069, CG40191, CG40635, CG5790, CG7766, CG8252, CG8475, chif,
CkIIalpha, CkIIbeta, CkIIbeta2, Cks30A, Cks85A, CycA, CycB, CycB3, CycC, CycD, CycE, CycG, CycH, CycJ, CycK, CycT, Eip63E, hay, IKKbeta, kto, Mat1, mrn, par-6, PhKgamma, Pk34A,
Pka-C1, Pka-C2, Pka-C3, Pka-R1, Pka-R2, put, skd, Ssl, Ssl1, Ste12DOR, Ste:CG33236, Ste:CG33237, Ste:CG33238, Ste:CG33239, Ste:CG33240, Ste:CG33241, Ste:CG33242, Ste:CG33243, Ste:CG33244, Ste:CG33245, Ste:CG33246, Ste:CG33247, SteXh:CG42398, Tfb1, Tfb4,
Tfb5, tkv, wit, Xpd

Identifier: GO:1902554
Parent terms: is a protein kinase complex
Child terms with annotated genes: cyclin-dependent protein kinase holoenzyme complex (34); cAMP-dependent protein kinase complex (7); protein kinase CK2 complex (19); phosphorylase kinase complex (3); IkappaB kinase complex (1); protein kinase 5 complex (2); Dbf4-dependent protein kinase complex (3); carboxy-terminal domain protein kinase complex (14); activin receptor complex (4); PAR polarity complex (3); Atg1/ULK1 kinase complex (4)
